Organism: Homo sapiens
Source: Blood transcription modules (Li and others, 2014)

Genes (11):
CACNA1F, GRIK3, SLC4A3, SLC24A2, SLC1A6, ATP7B, KCNA5, CALCA, NTF3, JPH2, DMD

Module: transmembrane and ion transporters (II) (M224)
